Organism: Xenopus laevis
Source: Alliance of Genome Resources disease annotations
Evidence codes: IEA electronic annotation

Associated genes (12):
- gdnf.S (glial cell derived neurotrophic factor S homeolog): marker via orthology, IEA based on GDNF (Hsa)
- ngf.L (nerve growth factor L homeolog): marker via orthology, IEA based on NGF (Hsa)
- app.L (amyloid beta precursor protein L homeolog): marker via orthology, IEA based on APP (Hsa)
- ache.S (acetylcholinesterase (Cartwright blood group) S homeolog): implicated via orthology, IEA based on ACHE (Hsa)
- bdnf.L (brain-derived neurotrophic factor L homeolog): marker via orthology, IEA based on BDNF (Hsa)
- app.S (amyloid beta precursor protein S homeolog): marker via orthology, IEA based on APP (Hsa)
- ache.L (acetylcholinesterase (Cartwright blood group) L homeolog): implicated via orthology, IEA based on ACHE (Hsa)
- bdnf.S (brain-derived neurotrophic factor S homeolog): marker via orthology, IEA based on BDNF (Hsa)
- gdnf.L (glial cell derived neurotrophic factor L homeolog): marker via orthology, IEA based on GDNF (Hsa)
- ngf.S (nerve growth factor S homeolog): marker via orthology, IEA based on NGF (Hsa)
- igf1.L (insulin like growth factor 1 L homeolog): marker via orthology, IEA based on IGF1 (Hsa)
- igf1.S (insulin like growth factor 1 S homeolog): marker via orthology, IEA based on IGF1 (Hsa)

Disease: subacute delirium
A disorder characterized by CONFUSION; inattentiveness; disorientation; ILLUSIONS; HALLUCINATIONS; agitation; and in some instances autonomic nervous system overactivity. It may result from toxic/metabolic conditions or structural brain lesions. (From Adams et al., Principles of Neurology, 6th ed, pp411-2)
Identifier: DOID:8645
Synonyms: delirium; Delirium of Mixed Origin; Mixed Origin Delirium; mixed origin deliriums; subacute deliriums
Parent terms: is a cognitive disorder; is a substance-induced psychosis; is a Confusion
